Organism: Dictyostelium discoideum
Source: Gene Ontology annotations
Aspect: biological process
Evidence codes: IEA electronic annotation; ISS sequence or structural similarity

Genes annotated directly (3):
- dohh-1 (PBS lyase HEAT-like repeat-containing protein): acts upstream of or within, ISS | involved in, IEA
- dhps (deoxyhypusine synthase): involved in, IEA
- dohh-2 (PBS lyase HEAT-like repeat-containing protein): acts upstream of or within, ISS | involved in, IEA

GO term: peptidyl-hypusine biosynthetic process
The modification of peptidyl-lysine to form hypusine, peptidyl-N6-(4-amino-2-hydroxybutyl)-L-lysine, an unusual amino acid synthesized post-translationally.
Identifier: GO:0008612
Synonyms: hypusine anabolism; hypusine anabolism from peptidyl-lysine; hypusine biosynthesis; hypusine biosynthetic process; hypusine biosynthetic process from peptidyl-lysine; hypusine formation
Parent terms: is a biosynthetic process; is a protein maturation
